Organism: Gallus gallus
Source: miEAA, miRBase Seed family mature

microRNAs (1):
gga-miR-122-3p

microRNA set: ACGCCAU
